Organism: Homo sapiens
Source: Enrichr library PFOCR Pathways 2023
Set type: genes read from a pathway figure of a published paper
Resource: https://pfocr.wikipathways.org/

Genes (14):
- ACSL4 (acyl-CoA synthetase long chain family member 4)
- CREB1 (cAMP responsive element binding protein 1)
- HCAR2 (hydroxycarboxylic acid receptor 2)
- HPGDS (hematopoietic prostaglandin D synthase)
- PTGDR (prostaglandin D2 receptor)
- PTGDR2 (prostaglandin D2 receptor 2)
- PTGDS (prostaglandin D2 synthase)
- PTGER1 (prostaglandin E receptor 1)
- PTGER2 (prostaglandin E receptor 2)
- PTGER3 (prostaglandin E receptor 3)
- PTGER4 (prostaglandin E receptor 4)
- PTGES2 (prostaglandin E synthase 2)
- PTGIR (prostaglandin I2 receptor)
- PTGIS (prostaglandin I2 synthase)

Gene set: PMC7892797 F1
Study: PMC7892797
